Organism: Drosophila melanogaster
Source: Gene Ontology annotations
Aspect: molecular function
Evidence codes: IBA biological aspect of ancestor; IDA direct assay; IEA electronic annotation; IMP mutant phenotype

Genes annotated directly (1):
- Pgi: enables, IDA PMID:109448; IMP PMID:17159148; IDA PMID:6767907; IEA; 1 more

GO term: glucose-6-phosphate isomerase activity
Catalysis of the reaction: alpha-D-glucose 6-phosphate = beta-D-fructose 6-phosphate.
Identifier: GO:0004347
Parent terms: is a intramolecular oxidoreductase activity, interconverting aldoses and ketoses
